# positive regulation of cellular protein localization (GO:1903829)

Organism: Caenorhabditis elegans
Source: WormEnrichr library Coexpression Predicted GO Biological Process 2018
Set type: genes predicted for the term from their co-expression with genes already linked to it

Genes (78):
- hira-1 (Protein HIRA;Protein HIRA-like C-terminal domain-containing protein)
- lin-35 (Retinoblastoma-like protein homolog lin-35)
- hcp-6 (Condensin-2 complex subunit hcp-6)
- ubr-5 (E3 ubiquitin-protein ligase UBR5)
- ifet-1 (Translational repressor ifet-1)
- sftb-1 (Splicing factor 3B subunit 1 domain-containing protein)
- dscc-1 (Sister chromatid cohesion protein DCC1)
- ctf-4 (WDHD1/CFT4 second beta-propeller domain-containing protein)
- top-2 (DNA topoisomerase 2 top-2)
- npp-14 (Nuclear pore complex protein 14)
- unc-71 (Disintegrin and metalloproteinase domain-containing protein unc-71)
- nmy-2 (Myosin-11)
- scc-3 (Cohesin subunit scc-3)
- orc-1 (Origin recognition complex subunit 1)
- plk-1 (Serine/threonine-protein kinase plk-1)
- efl-1 (E2F/DP family winged-helix DNA-binding domain-containing protein)
- npp-3 (Nuclear Pore complex Protein)
- mcm-10 (Protein MCM10 homolog)
- mel-28 (Protein mel-28)
- sep-1 (Separin homolog sep-1)
- fcd-2 (FANCD2)
- zyg-12 (Zygote defective protein 12)
- ulp-2 (Ubiquitin-like protease 2;Ubiquitin-like protease family profile domain-containing protein)
- gld-3 (Defective in germ line development protein 3)
- zen-4 (Kinesin-like protein)
- mre-11 (Double-strand break repair protein mre-11)
- icp-1 (Inner centromere protein ARK-binding domain-containing protein)
- emb-5 (Suppressor of Ty 6 homolog)
- hcp-1 (HoloCentric chromosome binding Protein)
- him-17 (High Incidence of Males (increased X chromosome loss))
- T16G12.6 (Exportin-T)
- gon-4 (GON-4-like protein)
- nasp-2 (Tetratricopeptide SHNi-TPR domain-containing protein)
- cyk-4 (Rac GTPase-activating protein 1)
- npp-21 (TPR_MLP1_2 domain-containing protein)
- dsh-2 (DiSHevelled related)
- zyg-9 (Zygote defective protein 9)
- mes-4 (Histone-lysine N-methyltransferase mes-4)
- msh-6 (DNA mismatch repair protein)
- apc-1 (Anaphase-promoting complex subunit 1)
- npp-15 (Nuclear pore complex protein 15)
- npp-8 (Nucleoporin Nup133/Nup155-like C-terminal domain-containing protein;Nucleoporin Nup133/Nup155-like N-terminal domain-containing protein;Nucleoporin_N domain-containing protein)
- npp-10 (Nuclear pore complex protein Nup98)
- isw-1 (Chromatin-remodeling complex ATPase chain isw-1)
- lex-1 (Tat-binding homolog 7)
- smc-4 (Structural maintenance of chromosomes protein 4)
- pole-1 (DNA polymerase epsilon catalytic subunit)
- pash-1 (DRBM domain-containing protein)
- sin-3 (Paired amphipathic helix protein sin-3)
- pig-1 (Maternal embryonic leucine zipper kinase)
- apr-1 (Adenomatous polyposis coli protein;Adenomatous polyposis coli protein-related protein 1)
- mcm-7 (DNA replication licensing factor MCM7)
- sun-1 (Sun domain-containing protein 1)
- tim-1 (Protein timeless homolog)
- phf-10 (PHD finger protein 10;PHD-type domain-containing protein)
- wee-1.3 (Membrane-associated tyrosine- and threonine-specific cdc2-inhibitory kinase wee-1.3)
- npp-6 (NUP160 middle TPR domain-containing protein)
- meg-1 (Protein meg-1)
- rnr-1 (Ribonucleoside-diphosphate reductase large subunit)
- hcp-4 (HoloCentric chromosome binding Protein)
- ani-1 (Anillin-like protein 1)
- pold-1 (DNA polymerase delta catalytic subunit)
- mcm-4 (DNA replication licensing factor mcm-4)
- ubq-1 (Ubiquitin-related)
- rga-3 (Rho-GAP domain-containing protein)
- dna-2 (DNA replication ATP-dependent helicase/nuclease DNA2)
- him-1 (Structural maintenance of chromosomes protein 1)
- hsr-9 (Protein hsr-9)
- scc-1 (Sister chromatid cohesion protein 1)
- spt-16 (FACT complex subunit spt-16)
- drsh-1 (Ribonuclease 3)
- aspm-1 (Calponin-homology (CH) domain-containing protein)
- rcor-1 (REST corepressor rcor-1)
- gon-14 (HAT C-terminal dimerization domain-containing protein)
- srgp-1 (Rho-GAP domain-containing protein)
- meg-2 (Protein meg-2)
- glp-1 (glp-1/Notch intracellular domain)
- lin-54 (CRC domain-containing protein;Protein lin-54)
